GO term: four-way junction DNA binding
Species: Arabidopsis thaliana
Database: Gene Ontology annotations
Description: Binding to a DNA segment containing four-way junctions, also known as Holliday junctions, a structure where two DNA double strands are held together by reciprocal exchange of two of the four strands, one strand each from the two original helices.
Identifier: GO:0000400
Synonyms: Holliday junction binding
Parent terms: is a DNA secondary structure binding
Aspect: molecular function
Evidence codes: IBA biological aspect of ancestor; IDA direct assay

Genes annotated directly (4):
- AT2G26840 (MutS2): enables, IDA PMID:28495749; IBA
- AT3G43910 (MutS2): enables, IBA
- AT1G04880 (HMG (high mobility group) box protein with ARID/BRIGHT DNA-binding domain-containing protein): enables, IDA PMID:24923357
- FANCM (DEAD/DEAH box RNA helicase family protein): enables, IBA

Genes annotated directly: contributes to, IBA (4):
- RAD51D (DNA repair RAD51-like protein)
- RAD51C (RAS associated with diabetes protein 51C)
- XRCC3 (homolog of X-ray repair cross complementing 3 (XRCC3))
- RAD51B (DNA repair (Rad51) family protein)
